Organism: Homo sapiens
Source: Enrichr library DisGeNET
Set type: genes associated with a disease
Resource: https://www.disgenet.org

Genes (29):
ADH1B ADH7 APOBEC3B AREG BAG1 BAP1 BCL2 BCL2L1 CEBPA CSF3 DPYD EGFR FAT1 GPX1 GRP HELQ MAL MAPK1 MAPK3 NAA25 PRAME RAD51 RARB STAT6 TGFA
TYMS UROD VEGFA XRCC3

Gene list: Cancer of Head
